Compound: squalestatin 1
Species: Homo sapiens
Database: DSigDB
Evidence: Therapeutic Target Database

Inhibitor (4):
AKT1 AKT2 AKT3 FDFT1
